Elevated expression in lymphoma (cell line group) (part 2 of 2)
Homo sapiens, Human Protein Atlas

Genes, continued:
- FOLR2: (group enriched, 4.2 nTPM)
- TBL1Y: (cancer enhanced, 1.7 nTPM)
- S1PR2: (cancer enhanced, 30.8 nTPM)
- SRL: (group enriched, 3.6 nTPM)
- NFKBID: (cancer enhanced, 16.6 nTPM)
- MIXL1: (cancer enhanced, 1.7 nTPM)
- DNAJC5B: (cancer enhanced, 15.5 nTPM)
- CD5: (group enriched, 23.1 nTPM)
- PTPN22: (group enriched, 23.2 nTPM)
- SIGLEC5: (group enriched, 1.6 nTPM)
- CXCR5 (C-X-C motif chemokine receptor 5): (cancer enriched, 36.0 nTPM)
- IL2RG: (group enriched, 145.1 nTPM)
- UCP2: (cancer enhanced, 295.4 nTPM)
- HLA-DQA1: (cancer enhanced, 195.2 nTPM)
- NFATC1: (cancer enhanced, 29.8 nTPM)
- IGKV1-6: (group enriched, 3.8 nTPM)
- HOPX: (cancer enhanced, 25.4 nTPM)
- BCL2: (cancer enhanced, 53.5 nTPM)
- STX11: (cancer enhanced, 15.2 nTPM)
- BCL6-AS1: (cancer enhanced, 4.7 nTPM)
- TBC1D10C: (group enriched, 25.7 nTPM)
- TESPA1: (group enriched, 27.0 nTPM)
- CD27: (cancer enriched, 88.8 nTPM)
- GAPT: (group enriched, 5.2 nTPM)
- HLA-DPA1: (cancer enhanced, 299.8 nTPM)
- IGHV7-81: (cancer enhanced, 8.1 nTPM)
- KLRF2: (group enriched, 1.3 nTPM)
- ITK: (group enriched, 4.7 nTPM)
- H2AB3: (group enriched, 5.3 nTPM)
- ARL11: (group enriched, 8.8 nTPM)
- IGLV11-55: (cancer enhanced, 1.9 nTPM)
- ITGAL (integrin subunit alpha L): (group enriched, 43.9 nTPM)
- RAB30: (cancer enhanced, 45.4 nTPM)
- IGKV3OR2-268: (group enriched, 35.4 nTPM)
- IGHV3-53 (immunoglobulin heavy variable 3-53): (group enriched, 19.1 nTPM)
- CCDC28B: (cancer enhanced, 69.5 nTPM)
- TNIP3 (TNFAIP3 interacting protein 3): (cancer enhanced, 5.9 nTPM)
- MYADML2: (cancer enriched, 8.0 nTPM)
- CD4: (group enriched, 27.6 nTPM)
- TNFRSF18: (cancer enhanced, 36.8 nTPM)
- ADGRG3: (group enriched, 3.1 nTPM)
- IGHV3-15 (immunoglobulin heavy variable 3-15): (group enriched, 27.0 nTPM)
- JAML: (group enriched, 18.0 nTPM)
- TCL1A: (group enriched, 528.5 nTPM)
- P2RX5: (cancer enhanced, 68.0 nTPM)
- ARHGAP45 (Rho GTPase activating protein 45): (group enriched, 73.9 nTPM)
- RAB39B: (cancer enhanced, 10.3 nTPM)
- STAP1: (cancer enriched, 71.2 nTPM)
- FCER1A: (group enriched, 10.8 nTPM)
- PLVAP: (group enriched, 3.9 nTPM)
- CRYBA4: (cancer enhanced, 1.1 nTPM)
- IGHV4-4: (group enriched, 23.3 nTPM)
- BTK: (group enriched, 84.3 nTPM)
- BATF3 (basic leucine zipper ATF-like transcription factor 3): (group enriched, 93.4 nTPM)
- IGHV3-21: (cancer enriched, 60.7 nTPM)
- KCNMB2: (cancer enhanced, 7.5 nTPM)
- TRBJ2-7: (cancer enhanced, 25.0 nTPM)
- GRAPL: (group enriched, 23.5 nTPM)
- ZNF107: (cancer enhanced, 16.8 nTPM)
- LY75: (cancer enhanced, 19.6 nTPM)
- SPI1: (group enriched, 69.7 nTPM)
- OR13A1: (cancer enriched, 4.1 nTPM)
- KLHL32 (kelch like family member 32): (cancer enhanced, 1.7 nTPM)
- TIFA: (cancer enhanced, 112.1 nTPM)
- NLRP11: (group enriched, 18.8 nTPM)
- DMRT1: (cancer enriched, 4.4 nTPM)
- IL5RA: (cancer enhanced, 2.7 nTPM)
- HLA-DOA (major histocompatibility complex, class II, DO alpha): (cancer enhanced, 14.2 nTPM)
- GPR18: (group enriched, 26.6 nTPM)
- FCRL1 (Fc receptor like 1): (cancer enriched, 9.1 nTPM)
- IL12RB1: (group enriched, 19.8 nTPM)
- CD163: (cancer enriched, 6.1 nTPM)
- SSX4 (SSX family member 4): (cancer enhanced, 5.7 nTPM)
- SEMA4A: (cancer enhanced, 47.3 nTPM)
- TRGV5: (cancer enhanced, 5.8 nTPM)
- MS4A7: (group enriched, 3.0 nTPM)
- IL19: (cancer enhanced, 1.1 nTPM)
- LYL1 (LYL1 basic helix-loop-helix family member): (group enriched, 33.7 nTPM)
- FMNL1: (group enriched, 77.0 nTPM)
- FCRL5: (group enriched, 20.4 nTPM)
- FAM177B: (cancer enhanced, 2.0 nTPM)
- CD180: (group enriched, 19.2 nTPM)
- WDFY4: (group enriched, 35.4 nTPM)
- C19orf38: (group enriched, 6.1 nTPM)
- TFEB: (cancer enhanced, 44.7 nTPM)
- TRAJ7: (cancer enhanced, 1.6 nTPM)
- AFF3: (cancer enhanced, 22.6 nTPM)
- HMHB1 (histocompatibility minor HB-1): (group enriched, 2.8 nTPM)
- CNR2: (group enriched, 6.3 nTPM)
- IL10RA: (cancer enhanced, 28.7 nTPM)
- RASSF5: (group enriched, 49.3 nTPM)
- IFNLR1: (cancer enhanced, 20.0 nTPM)
- RNF144B: (cancer enhanced, 28.9 nTPM)
- SH3TC1: (cancer enhanced, 52.7 nTPM)
- PIK3R6: (group enriched, 5.9 nTPM)
- IL9: (cancer enriched, 4.3 nTPM)
- BANK1: (cancer enhanced, 18.1 nTPM)
- MPEG1: (group enriched, 36.9 nTPM)
- SH2B2: (group enriched, 41.7 nTPM)
- REL: (cancer enhanced, 34.6 nTPM)
- THRSP: (group enriched, 6.2 nTPM)
- GPSM3: (cancer enhanced, 49.8 nTPM)
- KIF21B: (group enriched, 31.2 nTPM)
- APBB1IP: (group enriched, 96.1 nTPM)
- IGHV3OR16-13: (cancer enriched, 6.9 nTPM)
- ELMO1: (cancer enhanced, 106.2 nTPM)
- SPIC: (cancer enriched, 1.9 nTPM)
- SYK: (cancer enhanced, 87.6 nTPM)
- WNT8B (Wnt family member 8B): (cancer enhanced, 2.4 nTPM)
- LOC102723407: (cancer enriched, 47.9 nTPM)
- SOCS1: (cancer enhanced, 22.6 nTPM)
- ARHGDIB: (cancer enhanced, 998.3 nTPM)
- WIPF1: (cancer enhanced, 125.3 nTPM)
- IGLV3-1: (cancer enriched, 146.5 nTPM)
- IL10: (cancer enriched, 15.9 nTPM)
- ARHGAP9: (group enriched, 18.0 nTPM)
- IFI30: (cancer enhanced, 572.2 nTPM)
- TRAJ49: (group enriched, 5.7 nTPM)
- CT45A8: (cancer enhanced, 9.0 nTPM)
- DOCK8 (dedicator of cytokinesis 8): (group enriched, 39.0 nTPM)
- CCR7: (cancer enriched, 140.8 nTPM)
- PRL: (group enriched, 9.9 nTPM)
- TMIGD3: (cancer enhanced, 2.4 nTPM)
- HTR3A (5-hydroxytryptamine receptor 3A): (group enriched, 15.4 nTPM)
- DOCK2: (group enriched, 97.1 nTPM)
- COX4I2: (group enriched, 2.0 nTPM)
- CTSS: (cancer enhanced, 35.9 nTPM)
- TRAV41: (cancer enhanced, 3.0 nTPM)
- MAGEB1: (cancer enhanced, 10.4 nTPM)
- NCR2 (natural cytotoxicity triggering receptor 2): (group enriched, 3.3 nTPM)
- RGCC: (cancer enhanced, 34.0 nTPM)
- H2AB2: (group enriched, 5.3 nTPM)
- LBP: (group enriched, 1.8 nTPM)
- AKNA (AT-hook transcription factor): (group enriched, 68.3 nTPM)
- IGKV1-27: (cancer enriched, 158.0 nTPM)
- CXCR3: (cancer enhanced, 9.3 nTPM)
- TMPRSS6: (cancer enhanced, 2.9 nTPM)
- ADPRH: (cancer enhanced, 14.3 nTPM)
- DOK3: (group enriched, 95.9 nTPM)
- CD19: (group enriched, 71.1 nTPM)
- DOK2: (group enriched, 9.8 nTPM)
- GUCA1A: (cancer enhanced, 1.2 nTPM)
- EPHB1: (cancer enhanced, 10.5 nTPM)
- IGKV2D-24: (cancer enriched, 1.7 nTPM)
- TNFSF8: (group enriched, 12.5 nTPM)
- RNASE6 (ribonuclease A family member 6): (group enriched, 7.2 nTPM)
- TRGV3 (T cell receptor gamma variable 3): (group enriched, 6.6 nTPM)
- IGHJ4: (group enriched, 629.5 nTPM)
- BTLA: (cancer enhanced, 3.6 nTPM)
- C6orf58: (group enriched, 3.3 nTPM)
- LAPTM5: (cancer enhanced, 523.5 nTPM)
- KCNK12 (potassium two pore domain channel subfamily K member 12): (group enriched, 1.7 nTPM)
- TLR1: (cancer enhanced, 9.1 nTPM)
- TIPE2: (group enriched, 8.9 nTPM)
- IL4 (interleukin 4): (cancer enhanced, 1.8 nTPM)
- OTOF: (cancer enhanced, 1.9 nTPM)
- LSP1: (group enriched, 355.2 nTPM)
- MEF2C: (cancer enhanced, 81.8 nTPM)
- IGHV4-59: (cancer enriched, 98.0 nTPM)
- IGLV6-57: (cancer enriched, 204.4 nTPM)
- FAM78A: (group enriched, 25.8 nTPM)
- RASAL3: (group enriched, 20.9 nTPM)
- ARHGEF6: (cancer enhanced, 38.7 nTPM)
- FCRL2: (group enriched, 13.7 nTPM)
- IRF5: (cancer enhanced, 46.8 nTPM)
- ZAP70: (group enriched, 10.7 nTPM)
- RAG1: (group enriched, 11.6 nTPM)
- ACAP1: (group enriched, 33.3 nTPM)
- IGKJ3: (group enriched, 228.3 nTPM)
- S100Z: (group enriched, 17.0 nTPM)
- C1orf167: (group enriched, 1.3 nTPM)
- TRAJ42 (T cell receptor alpha joining 42): (cancer enhanced, 2.0 nTPM)
- MTMR7: (cancer enhanced, 6.5 nTPM)
- SLAMF6: (group enriched, 35.7 nTPM)
- PRKCB: (cancer enhanced, 24.6 nTPM)
- CD2: (group enriched, 12.5 nTPM)
- TNFRSF4 (TNF receptor superfamily member 4): (group enriched, 10.7 nTPM)
- IL2RB: (cancer enriched, 69.8 nTPM)
- CD1D: (cancer enhanced, 2.1 nTPM)
- GPLD1: (cancer enhanced, 6.3 nTPM)
- FOXP3: (cancer enhanced, 3.7 nTPM)
- EBI3: (cancer enriched, 69.9 nTPM)
- NIBAN3: (group enriched, 69.0 nTPM)
- TRAV2: (group enriched, 8.1 nTPM)
- IGHV3-74: (cancer enriched, 39.4 nTPM)
- IGHG3: (cancer enriched, 97.5 nTPM)
- IGHV3-33: (cancer enriched, 24.3 nTPM)
- CCDC195: (group enriched, 3.9 nTPM)
- TRBJ2-3 (T cell receptor beta joining 2-3): (group enriched, 122.5 nTPM)
- UTS2B: (group enriched, 9.8 nTPM)
- TRAJ9: (cancer enhanced, 1.7 nTPM)
- PTPRC: (group enriched, 127.0 nTPM)
- CYP4Z1: (group enriched, 3.7 nTPM)
- GPBAR1: (group enriched, 2.0 nTPM)
- IPCEF1: (group enriched, 7.3 nTPM)
- TRAJ4: (cancer enhanced, 1.5 nTPM)
- GPR171: (group enriched, 6.0 nTPM)
- HVCN1: (group enriched, 48.2 nTPM)
- GBA3: (cancer enhanced, 1.6 nTPM)
- FERMT3: (cancer enhanced, 93.3 nTPM)
- IL23R (interleukin 23 receptor): (cancer enhanced, 3.3 nTPM)
- RCSD1: (group enriched, 150.1 nTPM)
- HCLS1: (group enriched, 241.0 nTPM)
- RIPOR2: (cancer enhanced, 48.6 nTPM)
- RASGRP3: (group enriched, 53.5 nTPM)
- PAG1: (cancer enhanced, 25.9 nTPM)
- ANGPTL6: (group enriched, 6.5 nTPM)
- IGLJ5: (group enriched, 5.6 nTPM)
- CD84: (group enriched, 8.2 nTPM)
- TRAJ12: (cancer enriched, 16.1 nTPM)
- GPR84: (group enriched, 7.6 nTPM)
- SNX20: (group enriched, 14.3 nTPM)
- TASL (TLR adaptor interacting with endolysosomal SLC15A4): (group enriched, 17.3 nTPM)
- SEPTIN6: (group enriched, 198.6 nTPM)
- TRAJ22: (cancer enriched, 5.9 nTPM)
- CBFA2T3 (CBFA2/RUNX1 partner transcriptional co-repressor 3): (group enriched, 29.3 nTPM)
- CCDC69: (group enriched, 129.6 nTPM)
- C20orf204: (cancer enhanced, 2.1 nTPM)
- P2RY10: (group enriched, 14.7 nTPM)
- DAPP1: (cancer enhanced, 29.6 nTPM)
- IGHV3-7: (group enriched, 166.2 nTPM)
- ARID5A: (group enriched, 38.9 nTPM)
- RUBCNL: (cancer enriched, 144.9 nTPM)
- TRAJ54 (T cell receptor alpha joining 54): (cancer enhanced, 1.1 nTPM)
- RHOH (ras homolog family member H): (group enriched, 89.5 nTPM)
- ADORA2A: (cancer enhanced, 45.6 nTPM)
- HLA-DRB5: (cancer enhanced, 116.2 nTPM)
- SMPD3: (cancer enhanced, 12.1 nTPM)
- IL18RAP: (group enriched, 1.6 nTPM)
- AQP9 (aquaporin 9): (cancer enriched, 9.0 nTPM)
- MMP12: (cancer enhanced, 1.4 nTPM)
- KLHL14 (kelch like family member 14): (cancer enhanced, 10.8 nTPM)
- KRT3: (cancer enhanced, 2.0 nTPM)
- GNG7: (group enriched, 21.3 nTPM)
- CLEC4F: (cancer enhanced, 3.8 nTPM)
- TRGV1: (group enriched, 1.2 nTPM)
- RFTN1: (cancer enriched, 164.4 nTPM)
- FCRLA: (cancer enriched, 220.7 nTPM)
- TRAJ45: (cancer enriched, 9.8 nTPM)
- BFSP2: (cancer enhanced, 1.2 nTPM)
- ARHGAP25: (cancer enhanced, 54.5 nTPM)
- IGHV1-18: (cancer enriched, 41.4 nTPM)
- TLR9 (toll like receptor 9): (cancer enhanced, 16.6 nTPM)
- KLRK1: (group enriched, 31.2 nTPM)
- GLRA3: (cancer enhanced, 1.4 nTPM)
- IGKV1D-8: (group enriched, 1.5 nTPM)
- TRAJ1: (group enriched, 1.7 nTPM)
- ZPBP2: (cancer enriched, 2.7 nTPM)
- NAPSA: (cancer enhanced, 19.4 nTPM)
- IGHV4-39: (group enriched, 89.4 nTPM)
- TAGAP (T cell activation RhoGTPase activating protein): (group enriched, 21.3 nTPM)
- TRAV16: (cancer enhanced, 6.7 nTPM)
- LAG3: (cancer enhanced, 8.0 nTPM)
- HSH2D: (group enriched, 32.0 nTPM)
- CMA1: (cancer enhanced, 1.9 nTPM)
- NLRC3: (group enriched, 10.5 nTPM)
- IGKV1D-33: (cancer enhanced, 2.4 nTPM)
- RUNX3: (cancer enhanced, 49.5 nTPM)
- DENND1C: (group enriched, 25.3 nTPM)
- IGLJ4: (cancer enhanced, 6.3 nTPM)
- TMEM131L: (group enriched, 59.7 nTPM)
- COL6A5: (cancer enriched, 4.3 nTPM)
- PELI1: (cancer enhanced, 51.0 nTPM)
- BCL11A: (cancer enhanced, 37.1 nTPM)
- TBXT: (group enriched, 6.1 nTPM)
- TNFRSF8 (TNF receptor superfamily member 8): (cancer enriched, 49.3 nTPM)
- TIMD4 (T cell immunoglobulin and mucin domain containing 4): (group enriched, 4.2 nTPM)
- GCSAM: (cancer enriched, 53.4 nTPM)
- GZMH: (cancer enriched, 1.4 nTPM)
- ARHGAP15 (Rho GTPase activating protein 15): (group enriched, 63.6 nTPM)
- CYSLTR2 (cysteinyl leukotriene receptor 2): (cancer enhanced, 3.1 nTPM)
- IGHV7-4-1: (cancer enriched, 18.4 nTPM)
- PLCL2: (group enriched, 12.0 nTPM)
- FAM194C: (cancer enhanced, 1.7 nTPM)
- CFAP57: (cancer enhanced, 3.7 nTPM)
- ALOX5: (cancer enhanced, 26.3 nTPM)
- HAVCR2: (cancer enhanced, 10.0 nTPM)
- ZNF80: (cancer enhanced, 1.0 nTPM)
- GIMAP8: (group enriched, 1.8 nTPM)
- PLA2G2D: (group enriched, 2.0 nTPM)
- PIK3CG (phosphatidylinositol-4,5-bisphosphate 3-kinase catalytic subunit gamma): (group enriched, 26.1 nTPM)
- TMC8: (group enriched, 27.5 nTPM)
- CD247: (group enriched, 21.4 nTPM)
- IGHG2: (group enriched, 19.2 nTPM)
- RASSF6: (cancer enhanced, 27.3 nTPM)
- CCR4: (cancer enriched, 18.7 nTPM)
- ADGRG5: (cancer enhanced, 6.7 nTPM)
- TRAJ57: (cancer enhanced, 1.4 nTPM)
- IKZF2: (cancer enhanced, 32.5 nTPM)
- IGHV1-69: (cancer enriched, 2.7 nTPM)
- AICDA: (cancer enriched, 25.6 nTPM)
- TRBJ2-4 (T cell receptor beta joining 2-4): (group enriched, 16.8 nTPM)
- PPP1R16B: (group enriched, 46.7 nTPM)
- HRK: (cancer enhanced, 9.1 nTPM)
- FRG2B (FSHD region gene 2 family member B): (cancer enhanced, 1.0 nTPM)
- NDST4 (N-deacetylase and N-sulfotransferase 4): (cancer enhanced, 2.5 nTPM)
- IGKV1-37 (immunoglobulin kappa variable 1-37 (non-functional)): (group enriched, 1.8 nTPM)
- TPRG1: (cancer enhanced, 10.1 nTPM)
- ALOX5AP: (cancer enhanced, 190.4 nTPM)
- HLA-DMA: (cancer enhanced, 15.5 nTPM)
- THEMIS: (cancer enhanced, 2.9 nTPM)
- ATP8A1: (cancer enhanced, 17.2 nTPM)
- CD37: (group enriched, 248.0 nTPM)
- KLHL6 (kelch like family member 6): (group enriched, 35.9 nTPM)
- TRAV34: (cancer enriched, 2.5 nTPM)
- GPER1: (cancer enhanced, 11.1 nTPM)
- H2AC18: (group enriched, 18.2 nTPM)
- NCF4: (group enriched, 53.0 nTPM)
- DUSP2: (cancer enriched, 83.5 nTPM)
- PIK3CD: (cancer enhanced, 54.3 nTPM)
- LILRB1: (group enriched, 6.1 nTPM)
- TRAV5: (group enriched, 10.1 nTPM)
- C11orf97: (cancer enriched, 1.7 nTPM)
- GPR34: (cancer enhanced, 1.0 nTPM)
- GPR132: (cancer enhanced, 13.7 nTPM)
- IGHV4-61: (cancer enriched, 20.7 nTPM)
- IGKJ5: (group enriched, 273.2 nTPM)
- ARL14EPL: (cancer enhanced, 6.6 nTPM)
- CD52: (group enriched, 667.3 nTPM)
- SUSD3: (group enriched, 46.4 nTPM)
- IGKJ2: (group enriched, 264.8 nTPM)
- CD79B: (cancer enriched, 657.0 nTPM)
- IL9R: (group enriched, 14.4 nTPM)
- EBF1: (cancer enhanced, 18.1 nTPM)
- GPR174: (group enriched, 3.2 nTPM)
- CD53: (group enriched, 278.2 nTPM)
- FCRL4 (Fc receptor like 4): (cancer enriched, 1.7 nTPM)
- CLEC4D: (cancer enhanced, 3.2 nTPM)
- ADAMDEC1 (ADAM like decysin 1): (cancer enhanced, 1.1 nTPM)
- FGD2: (group enriched, 10.2 nTPM)
- CCL22: (cancer enriched, 51.4 nTPM)
- MCOLN2: (cancer enriched, 27.9 nTPM)
- IGLV3-19: (cancer enriched, 199.2 nTPM)
- H4C6 (H4 clustered histone 6): (cancer enhanced, 1.1 nTPM)
- E2F5: (cancer enhanced, 68.0 nTPM)
- STK17B: (cancer enhanced, 74.3 nTPM)
- GTSF1: (cancer enhanced, 115.5 nTPM)
- LRRC14B: (group enriched, 5.8 nTPM)
- IRF8: (group enriched, 187.3 nTPM)
- ABCD2 (ATP binding cassette subfamily D member 2): (group enriched, 2.2 nTPM)
- SCIMP: (cancer enhanced, 16.5 nTPM)
- ITGB2: (group enriched, 74.0 nTPM)
- CORO1A: (group enriched, 754.1 nTPM)
- IGLV1-44: (group enriched, 40.0 nTPM)
- GPR183: (cancer enhanced, 23.7 nTPM)
- IGLV7-43: (cancer enhanced, 1.8 nTPM)
- HLA-DRB1: (cancer enhanced, 168.4 nTPM)
- AOAH: (group enriched, 5.7 nTPM)
- MOB3A: (cancer enhanced, 142.9 nTPM)
- TRDJ1: (group enriched, 6.9 nTPM)
- NLRP7: (cancer enhanced, 1.7 nTPM)
- LTB: (cancer enhanced, 62.3 nTPM)
- IL22: (cancer enhanced, 1.7 nTPM)
- PRR33: (group enriched, 4.3 nTPM)
- AC141272.1: (cancer enriched, 64.9 nTPM)
- CXCL10: (group enriched, 30.7 nTPM)
- LIMD2 (LIM domain containing 2): (cancer enhanced, 246.9 nTPM)
- FRG2C: (cancer enhanced, 2.1 nTPM)
- HLA-DPB1: (group enriched, 14.2 nTPM)
- RASAL1: (cancer enhanced, 12.8 nTPM)
- ERFL: (cancer enhanced, 3.5 nTPM)
- GNGT2: (cancer enhanced, 25.5 nTPM)
- IL40: (group enriched, 2.6 nTPM)
- JAK3: (group enriched, 11.9 nTPM)
- ST8SIA4: (cancer enhanced, 14.1 nTPM)
- GPR55: (cancer enhanced, 4.7 nTPM)
- AFF2 (ALF transcription elongation factor 2): (group enriched, 16.5 nTPM)
- CYP19A1: (group enriched, 5.3 nTPM)
- SP140: (group enriched, 43.5 nTPM)
- H2AB1: (cancer enhanced, 4.8 nTPM)
- INPP5D: (cancer enhanced, 38.7 nTPM)
- IL16: (group enriched, 45.6 nTPM)
- CRIP3: (cancer enhanced, 3.7 nTPM)
- TRAJ33: (group enriched, 4.0 nTPM)
- SIGLECL1: (cancer enhanced, 1.1 nTPM)
- CIITA (class II major histocompatibility complex transactivator): (cancer enhanced, 41.6 nTPM)
- SLC2A5: (group enriched, 53.5 nTPM)
- TUBA3C: (cancer enhanced, 21.8 nTPM)
- LRRC32: (group enriched, 11.0 nTPM)
- TRAJ13: (cancer enhanced, 1.4 nTPM)
- CLDN14: (cancer enhanced, 7.9 nTPM)
